Organism: Homo sapiens
Source: miEAA, NPInter mature

microRNAs (12):
hsa-miR-502-3p hsa-miR-608 hsa-miR-3169 hsa-miR-4283 hsa-miR-18a-3p hsa-miR-324-3p hsa-miR-541-3p hsa-miR-92a-1-5p hsa-miR-760 hsa-miR-192-3p hsa-miR-4292 hsa-miR-149-3p

microRNA set: CENPB
